# oxidoreductase activity, acting on paired donors, with incorporation or reduction of molecular oxygen

Organism: Escherichia coli K-12
Source: Gene Ontology annotations
Aspect: molecular function
Evidence codes: IDA direct assay; IEA electronic annotation; ISS sequence or structural similarity

Catalysis of an oxidation-reduction (redox) reaction in which hydrogen or electrons are transferred from each of two donors, and molecular oxygen is reduced or incorporated into a donor.

Genes annotated directly (2):
- trhO (tRNA U34 hydroxylase TrhO): enables, IDA PMID:31253794; IEA
- ubiF (3-demethoxyubiquinol 3-hydroxylase): enables, IEA; ISS PMID:10802164

Genes annotated directly: enables, IEA (6):
rutA, ssuD, ubiH, ubiI, ybiX, yhbW

Further genes annotated to more specific terms (14):
alkB epmC glaH hcaC hcaD hcaE hcaF hmp mhpA paaA roxA tauD yeaW yeaX

Identifier: GO:0016705
Parent terms: is a oxidoreductase activity
Child terms with annotated genes: 3-demethoxyubiquinol 3-hydroxylase activity (1); 2-oxoglutarate-dependent dioxygenase activity (5); oxidoreductase activity, acting on paired donors, with incorporation or reduction of molecular oxygen, NAD(P)H as one donor, and incorporation of two atoms of oxygen into one donor (5); oxidoreductase activity, acting on paired donors, with incorporation or reduction of molecular oxygen, NAD(P)H as one donor, and incorporation of one atom of oxygen (7); oxidoreductase activity, acting on paired donors, with incorporation or reduction of molecular oxygen, reduced flavin or flavoprotein as one donor, and incorporation of one atom of oxygen (2); oxidoreductase activity, acting on paired donors, with incorporation or reduction of molecular oxygen, with 2-oxoglutarate as one donor, and the other dehydrogenated (1); uracil oxygenase activity (1)
